Phenotype: elongated multinucleate cell
Species: Schizosaccharomyces pombe
Database: PomBase single-locus phenotype annotations
Description: A cell phenotype in which a cell contains more than one nucleus, is longer than normal, and has a greater length:diameter ratio than normal.
Identifier: FYPO:0003342
Synonyms: long multinucleate cell
Parent terms: is a multinucleate; is a increased cell length
Child terms with annotated genes: elongated multinucleate vegetative cell (73); elongated multinucleate multiseptate cell, single septa between nuclei (39); elongated tetranucleate vegetative cell (15)

Genes whose perturbation gives this phenotype (1):
- cdc15 (F-BAR domain protein Cdc15): cdc15-C5 (nucleotide_mutation, Not assayed or wild type, microscopy) PMID:40114852; cdc15-140 (unknown, Not assayed or wild type, microscopy) PMID:40114852; cdc15-A5 (unknown, Not assayed or wild type, microscopy) PMID:40114852; 1 more

Further genes annotated to more specific terms (76):
lsk1, pkd2, mkh1, par1, nuc2, ulp1, rgf3, cdc7, cdc14, sec9, sgf73, sec6, pck1, act1, stg1, hif2, pom2, nak1, myo2, rpb7, sec10, sid1, skb15, nda3, sds23,
dss1, mob1, wos2, pab1, rst2, cdc8, sec8, ain1, imp2, scw1, csc1, plo1, rho1, bir1, etd1, mga2, chs2, ckb1, sid2, mcs6, cdc4, ppb1, erg4, rlc1, rad24,
cdc12, myp2, mpg1, ace2, spg1, grn1, mbx1, byr4, pxl1, bgs1, rng3, mid1, cdc3, myo1, fim1, sid4, lsg1, cdc11, fkh2, rng2, lkh1, sep1, ppc89, dma1, nrm1,
naa25
